protein tyrosine kinase binding
Macaca mulatta, Gene Ontology annotations

Binding to protein tyrosine kinase.

Identifier: GO:1990782
Synonyms: tyrosine kinase binding
Parent terms: is a protein kinase binding
Child terms with annotated genes: receptor tyrosine kinase binding (63)
Aspect: molecular function
Evidence codes: IBA biological aspect of ancestor; IEA electronic annotation

Genes annotated directly (1):
- BANK1 (B cell scaffold protein with ankyrin repeats 1): enables, IBA; IEA

Genes annotated directly: enables, IEA (25):
- ACVR1 (activin A receptor type 1)
- BLNK (B cell linker)
- BMPR2 (bone morphogenetic protein receptor type 2)
- CASS4 (Cas scaffold protein family member 4)
- CD4 (CD4 molecule)
- CDH5 (cadherin 5)
- CRK (CRK proto-oncogene, adaptor protein)
- DUSP22 (dual specificity phosphatase 22)
- EPHA4 (EPH receptor A4)
- GJA1 (gap junction protein alpha 1)
- GPRC5B (G protein-coupled receptor class C group 5 member B)
- GPX1 (glutathione peroxidase 1)
- HSP90AA1 (heat shock protein 90 alpha family class A member 1)
- ITGB1 (integrin subunit beta 1)
- KHDRBS1 (KH RNA binding domain containing, signal transduction associated 1)
- NEDD9 (neural precursor cell expressed, developmentally down-regulated 9)
- NOX4 (NADPH oxidase 4)
- PHYHIP (phytanoyl-CoA 2-hydroxylase interacting protein)
- PLCG2 (phospholipase C gamma 2)
- PRR7 (proline rich 7, synaptic)
- PTPN11 (protein tyrosine phosphatase non-receptor type 11)
- SH2B3 (SH2B adaptor protein 3)
- TJP2 (tight junction protein 2)
- TREM2 (triggering receptor expressed on myeloid cells 2)
- TRIM6 (tripartite motif containing 6)

Genes annotated directly: enables, IBA (6):
LOC708398, CEACAM5, CEACAM20, CEACAM4, CEACAM1, CEACAM7

Further genes annotated to more specific terms (60):
- PITPNM2 (phosphatidylinositol transfer protein membrane associated 2)
- DAZAP2 (DAZ associated protein 2)
- GRB2 (growth factor receptor bound protein 2)
- TOB1 (transducer of ERBB2, 1)
- TRADD (TNFRSF1A associated via death domain)
- PSPN (persephin)
- ARHGEF16 (Rho guanine nucleotide exchange factor 16)
- IRS1 (insulin receptor substrate 1)
- CBLC (Cbl proto-oncogene C)
- RACK1 (receptor for activated C kinase 1)
- ARTN (artemin)
- GDNF (glial cell derived neurotrophic factor)
- DOK2 (docking protein 2)
- FLT3LG (fms related receptor tyrosine kinase 3 ligand)
- PTPN2 (protein tyrosine phosphatase non-receptor type 2)
- IRS2 (insulin receptor substrate 2)
- GRB14 (growth factor receptor bound protein 14)
- SH2B2 (SH2B adaptor protein 2)
- ZPR1 (ZPR1 zinc finger)
- CPNE3 (copine 3)
- PTPN1 (protein tyrosine phosphatase non-receptor type 1)
- PTPN14 (protein tyrosine phosphatase non-receptor type 14)
- PCNA (proliferating cell nuclear antigen)
- MST1 (macrophage stimulating 1)
- ANGPT2 (angiopoietin 2)
- SHC1 (SHC adaptor protein 1)
- CBL (Cbl proto-oncogene)
- DOCK4 (dedicator of cytokinesis 4)
- FIZ1 (FLT3 interacting zinc finger 1)
- LRP4 (LDL receptor related protein 4)
- ALKAL1 (ALK and LTK ligand 1)
- SOCS5 (suppressor of cytokine signaling 5)
- GAS6 (growth arrest specific 6)
- GAB2 (GRB2 associated binding protein 2)
- SHC4 (SHC adaptor protein 4)
- FRS3 (fibroblast growth factor receptor substrate 3)
- RNF41 (ring finger protein 41)
- ELMO2 (engulfment and cell motility 2)
- MAP3K7 (mitogen-activated protein kinase kinase kinase 7)
- TP53 (tumor protein p53)
- IRS4 (insulin receptor substrate 4)
- NCK1 (NCK adaptor protein 1)
- GAB4 (GRB2 associated binding protein family member 4)
- ANGPT1 (angiopoietin 1)
- ITGAD (integrin subunit alpha D)
- NCK2 (NCK adaptor protein 2)
- HYAL2 (hyaluronidase 2)
- FRS2 (fibroblast growth factor receptor substrate 2)
- ANGPT4 (angiopoietin 4)
- CBLB (Cbl proto-oncogene B)
- PITPNM3 (PITPNM family member 3)
- GFRAL (GDNF family receptor alpha like)
- PIK3R2 (phosphoinositide-3-kinase regulatory subunit 2)
- NRTN (neurturin)
- ALKAL2 (ALK and LTK ligand 2)
- STAP1 (signal transducing adaptor family member 1)
- PITPNM1 (phosphatidylinositol transfer protein membrane associated 1)
- ERBB2 (erb-b2 receptor tyrosine kinase 2)
- DGKQ (diacylglycerol kinase theta)
- MYOC (myocilin)
